ABprpppapap
Caenorhabditis elegans, WormBase anatomy annotations

embryonic cell

Identifier: WBbt:0006686
Parent terms: is a embryonic cell

Genes expressed here (4):
- ten-1 (EGF-like domain-containing protein;Teneurin-1;Tox-GHH domain-containing protein): WBPaper00025239
- hcp-3 (Histone H3-like centromeric protein hcp-3): uncertain, WBPaper00005281
- egl-18 (Putative transcription factor egl-18): WBPaper00004833
- elt-6 (Transcription factor elt-6): WBPaper00004833
